# fetal akinesia deformation sequence syndrome 4

Organism: Mus musculus
Source: Alliance of Genome Resources disease annotations
Evidence codes: IEA electronic annotation

A fetal akinesia deformation sequence that has material basis in homozygous or compound heterozygous mutation in the NUP88 gene on chromosome 17p13.2.

Associated genes (1):
- Nup88 (nucleoporin 88): implicated via orthology, IEA based on NUP88 (Hsa)

Identifier: DOID:0111379
Synonyms: FADS4; fetal akinesia deformation sequence 4; NUP88-RELATED CONDITION
Parent terms: is a autosomal recessive disease; is a fetal akinesia deformation sequence syndrome
